SRP14 (Homo sapiens): relations recorded in MSigDB transcription factor motif sets

SRP14 has its expression controlled by ELK1; RUNX2; SP1.